Compound: SKF-97359
Species: Homo sapiens
Database: Probes & Drugs

Targets (12):
- CSNK1A1 (casein kinase 1 alpha 1): inhibitor; biochemical pActivity 5.73
- CSNK1D (casein kinase 1 delta): inhibitor; biochemical pActivity 5.77
- CSNK1E (casein kinase 1 epsilon): inhibitor; biochemical pActivity 5.63
- FLT3 (fms related receptor tyrosine kinase 3): inhibitor; biochemical pActivity 5.85
- MAP2K1 (mitogen-activated protein kinase kinase 1): inhibitor; biochemical pActivity 5.77
- MAP3K12 (mitogen-activated protein kinase kinase kinase 12): inhibitor; biochemical pActivity 5.88
- PI4K2A (phosphatidylinositol 4-kinase type 2 alpha): biochemical pActivity 5.08
- PI4K2B (phosphatidylinositol 4-kinase type 2 beta): biochemical pActivity 5.08
- PI4KA (phosphatidylinositol 4-kinase alpha): biochemical pActivity 5.08
- PI4KB (phosphatidylinositol 4-kinase beta): biochemical pActivity 5.08
- PIK3C2A (phosphatidylinositol-4-phosphate 3-kinase catalytic subunit type 2 alpha): inhibitor; biochemical pActivity 5.72
- PLK1 (polo like kinase 1): inhibitor; biochemical pActivity 5.84
